Organism: Candida dubliniensis CD36
Source: Gene Ontology annotations
Aspect: biological process
Evidence codes: IEA electronic annotation

Genes annotated directly (2):
- CD36_60210 (ubiquitin-conjugating protein): acts upstream of or within, IEA
- YPT31 (Rab family GTPase): acts upstream of or within, IEA

GO term: positive regulation of ascospore-type prospore membrane formation
Any process that activates or increases the frequency, rate or extent of formation of an ascospore-type prospore membrane.
Identifier: GO:1903024
Synonyms: positive regulation of forespore membrane biosynthesis; positive regulation of forespore membrane formation; positive regulation of FSM assembly; positive regulation of FSM biosynthesis; positive regulation of FSM formation; up regulation of ascospore-type prospore membrane assembly
Parent terms: is a positive regulation of cellular component biogenesis; is a positive regulation of cellular component organization; is a positive regulation of ascospore formation; is a regulation of ascospore-type prospore membrane formation
Regulates: positively regulates ascospore-type prospore membrane formation
